Set: HS739T
Species: Homo sapiens
Database: Harmonizome dataset CCLE Cell Line Gene CNV Profiles
Set type: cell line
Association: gene-cell line associations by copy number variation of gene across cell lines
Measurement: copy number variation by microarray

High copy number (1):
KRTAP9-2

Low copy number (30):
TAF4, TLK1, EIF4B, SFTPA1, LINC00624, ZCCHC14, RPS4Y2, UQCRB, LIPH, ADAM28, VAV3, GSG1, NBPF6, TMEM156, NTNG1, DSG3, NBPF11, FGF12, FAR2P2, RASA3, CHL1, ACYP2, TRAK1, OXR1, HLA-DOB,
DCUN1D2, CWF19L2, EYA2, HLA-DQB1, OCLN
